gpr54
Homo sapiens, Harmonizome dataset GeneRIF Biological Term Annotations

Set type: biological term
Association: gene-biological term associations from literature-supported statements describing functions of genes
Measurement: association by literature curation

Genes (13):
- ANOS1 (anosmin 1)
- ARRB2 (arrestin beta 2)
- FGFR1 (fibroblast growth factor receptor 1)
- GNRH1 (gonadotropin releasing hormone 1)
- GNRHR (gonadotropin releasing hormone receptor)
- GRK2 (G protein-coupled receptor kinase 2)
- KISS1 (KiSS-1 metastasis suppressor)
- KISS1R (KISS1 receptor)
- LEP (leptin)
- NPY1R (neuropeptide Y receptor Y1)
- NSMF (NMDA receptor synaptonuclear signaling and neuronal migration factor)
- PPP2CA (protein phosphatase 2 catalytic subunit alpha)
- TACR3 (tachykinin receptor 3)
